Organism: Homo sapiens
Source: Harmonizome dataset HPO Gene-Disease Associations
Set type: phenotype
Association: gene-phenotype associations by mapping disease genes to disease phenotypes
Measurement: association by data aggregation

Genes (10):
COX6B1 COX10 COX20 FASTKD2 LRPPRC COA5 COX14 PET100 TACO1 CPT2

Gene list: lipid accumulation in hepatocytes
Link: http://compbio.charite.de/hpoweb/showterm?id=HP:0006561
